ACETAZOLAMIDE
Homo sapiens, Enrichr library DGIdb Drug Targets 2024

Set type: protein targets of a drug or compound
Resource: https://dgidb.org/

Genes (10):
AQP1, AQP4, CA1, CA12, CA2, CA3, CA4, MMP12, MMP2, NOS1
